# lactosylceramide 1,3-N-acetyl-beta-D-glucosaminyltransferase activity

Organism: Macaca mulatta
Source: Gene Ontology annotations
Aspect: molecular function
Evidence codes: IEA electronic annotation

Catalysis of the reaction: a beta-D-Gal-(1->4)-beta-D-Glc-(1<->1)-Cer(d18:1(4E)) + UDP-N-acetyl-alpha-D-glucosamine = a beta-D-GlcNAc-(1->3)-beta-D-Gal-(1->4)-beta-D-Glc-(1<->1)-Cer(d18:1(4E)) + H+ + UDP.

Genes annotated directly (1):
- B3GNT5 (UDP-GlcNAc:betaGal beta-1,3-N-acetylglucosaminyltransferase 5): enables, IEA

Identifier: GO:0047256
Parent terms: is a acetylglucosaminyltransferase activity
